Organism: Pseudomonas aeruginosa PAO1
Source: Gene Ontology annotations
Aspect: biological process
Evidence codes: IDA direct assay; IMP mutant phenotype

Genes annotated directly (3):
- algF (alginate o-acetyltransferase AlgF): involved in, IMP PMID:12003941; IDA PMID:7934909
- algJ (alginate o-acetylase AlgJ): involved in, IMP PMID:12003941; IDA PMID:8636017
- algI (alginate o-acetylase AlgI): involved in, IMP PMID:12003941

GO term: alginic acid acetylation
The addition of O-acetyl ester groups to alginic acid, a linear polymer of D-mannuronate and L-guluronate.
Identifier: GO:0051979
Synonyms: alginate acetylation
Parent terms: is a polysaccharide metabolic process
